Transcription factor: UBP1 (upstream binding protein 1)
Species: Homo sapiens
Database: TFLink, small-scale evidence

Targets (1):
- CYP11A1 (cytochrome P450 family 11 subfamily A member 1): inferred by curator [TRRUST]; PMID 18004979, 29087512
